elongated T-shaped vegetative cell
Schizosaccharomyces pombe, PomBase single-locus phenotype annotations

A cell morphology phenotype observed in the vegetative growth phase of the life cycle in which a cell is longer than normal, and a new growth zone forms along the lateral portion of the cell (often in the middle) before septation, such that a single cell grows in the form of the letter T.

Identifier: FYPO:0007380
Synonyms: elongated T-shaped cell during vegetative growth; long T-shaped vegetative cell
Parent terms: is a elongated vegetative cell; is a T-shaped vegetative cell

Genes whose perturbation gives this phenotype (5):
- cdc25 (protein tyrosine phosphatase Cdc25): cdc25-22 (amino_acid_mutation, Not assayed or wild type, microscopy) PMID:9679144
- cdc18 (MCM loader): cdc18-K46 (unknown, Not assayed or wild type, microscopy) PMID:9679144
- cdc10 (DNA-binding transcription factor, MBF transcription factor complex subunit Cdc10): cdc10-129 (amino_acid_mutation, Not assayed or wild type, microscopy) PMID:9679144
- cdc20 (DNA polymerase epsilon catalytic subunit Cdc20): cdc20-M10 (unknown, Not assayed or wild type, microscopy) PMID:9679144
- mcm4 (MCM DNA helicase complex subunit Mcm4): cdc21-M68 (unknown, Not assayed or wild type, microscopy) PMID:9679144
